# epithelioma cell

Organism: Homo sapiens
Source: TISSUES (Jensen lab), knowledge channel; confidence from 1 to 5
Aspect: BrendaTissueOBO

A neoplasm cell of epithelial origin, ranging from benign (adenoma and papilloma) to malignant (carcinoma).

Genes annotated directly: confidence 4, UniProtKB-RC (861):
61E3.4.4-001, A8K613_HUMAN, A8K854_HUMAN, AARS1, ABCA5, ABCB5, ABCB6, ABCE1, ABCG2, ABHD2, ABHD6, ABI1, ABLIM3, ACACA, ACBD4, ACIN1, ACSL5, ACSS3, ACTBL2, ACTN4, ADAM15, ADAM9, ADGRE5, ADHFE1, ADI1,
AHNAK2, ALAS1, ALKBH5, AMDHD1, ANAPC5, ANGEL1, ANK3, ANKRD50, ANKRD6, ANXA13, ANXA2, ANXA7, AP5M1, APEX1, APOF, ARHGAP35, ARHGAP44, ARHGEF28, ARL5B, ARMC10, ARPIN, ARPIN-AP3S2, ASH1L, ASMTL, ASNSD1,
ASPM, ATAD1, ATAD3A, ATF5, ATIC, ATP13A1, ATP6V1F, ATP9A, ATRIP, AVPR2, AXIN1, AZI2, B3GALT1, B3GALT5, B4DF76_HUMAN, B4GALT5, BARD1, BAZ2B, BCAR1, BCR, BFAR, BIRC5, BLID, BLTP2, BOD1L1,
BPHL, BRAF, BRAP, BRD4, BTF3, C14orf93, C1orf116, C1orf159, C1orf56, C2orf42, C9orf78, CA12, CA9, CACTIN, CACYBP, CAD, CADPS2, CALCR, CALML5, CAMK2B, CAMK2D, CAMLG, CANT1, CAPZA2, CARMIL1,
CARS2, CASC3, CASZ1, CAV2, CBFA2T3, CCAR1, CCDC134, CCDC136, CCDC40, CCN4, CCNT1, CCT3, CCT7, CCT8, CD164, CD274, CD44, CDC20, CDC37L1, CDH17, CDK1, CDK5RAP3, CEACAM1, CENPE, CENPF,
CENPK, CEP162, CEP170B, CEP290, CEP85, CEP85L, CES2, CFAP298, CHAF1A, CHD7, CHD9, CHEK1, CHP2, CHRNA7, CLDN7, CLIC5, CLTC, CMAS, CNIH1, COA4, COL28A1, COL4A3, COP1, COPRS, CORO7,
CORO7-PAM16, CPN2, CPSF3, CRISPLD1, CRMP1, CRTC1, CRTC3, CRYAB, CSTF3, CTAG2, CTC1, CTNNA1, CTNNB1, CTSB, CTSO, CUL1, CWC22, CYFIP1, CYP4Z1, DCAF1, DCAF11, DCAF12, DDOST, DDX21, DDX31,
DEAF1, DEPDC1, DEPDC1B, DGAT2, DGCR8, DGKD, DHRS2, DHX33, DIAPH1, DIAPH3, DIP2A, DNAJA2, DNAJA3, DNAJC11, DNM1L, DPP8, DTD1, DTL, DUS2, DUSP23, EBAG9, ECD, ECI2, EGLN2, EHD4,
EIF2B3, EIF3A, EIF3E, EIF3M, EIF6, ELMOD3, EMC10, ENAH, ENGASE, EPAS1, EPCAM, EPHB2, ERBB2, ERBB4, EREG, ERH, ERMP1, ESR1, ESRP2, ESYT1, ETNK2, ETV5, EVPL, EXOSC2, FAM120C,
FAM174C, FAM76B, FASTKD4, FBLIM1, FBXO11, FBXO45, FBXO9, FERMT1, FGF2, FIBP, FKBP4, FNBP1L, FNDC3B, FOCAD, FOS, FOXH1, FTH1, G2E3, GABPB1, GABRA5, GABRB2, GAL3ST1, GALNT2, GALNT6, GAPDH,
GBA1, GCC1, GCC2, GCKR, GEMIN2, GEMIN8, GGT1, GID8, GLP1R, GLS2, GNAL, GNL2, GOLGA2, GON4L, GPR35, GPSM1, GREB1, GTF2I, GTF3C3, GUF1, GYG2, GZF1, H1-2, H2BC17, HAUS3,
HAUS4, HAVCR2, HAX1, HBP1, HCFC1, HDAC10, HDDC2, HDGF, HDHD5, HDLBP, HEATR6, HERC6, HIF1A, HIF1AN, HIVEP2, HLF, HMGA2, HMGB1, HMMR, HNRNPC, HNRNPK, HOXB7, HSD17B13, HSP90AA1, HSPA5,
HSPB1, HSPD1, HTR1A, HUNK, ICE2, IFI27L2, IFT46, IGBP1, IGF2BP2, IGHMBP2, IKBKG, IKZF5, IL13RA1, IL13RA2, IMMT, INF2, ING1, ING2, INO80C, INO80Cp, INO80D, INSIG1, INTS3, INTS8, IQCB1,
ISYNA1, ITPA, JTB, KANSL1, KARS1, KCNA5, KCNJ6, KDM5B, KIAA0586, KIF14, KIF16B, KIF18A, KLF11, KLHDC2, KLHL12, KLHL21, KMT2A, KPNA1, KPNA2, KPNA7, KPNB1, KRABD4, KRIT1, KRT16, KRT7,
KRT80, KRT81, KTN1, KYNU, LARP1, LASP1, LCK, LDHA, LDHB, LGALS1, LGALS3, LGALS4, LGALS9, LIMA1, LIMK2, LIMS1, LMAN1, LMBR1, LMF1, LMNA, LMO4, LONRF1, LPCAT2, LRRC47, LRRC59,
LSM4, LYSMD3, LYSMD4, LZTFL1, LZTR1, MAD2L1, MAGEC2, MAGED2, MAML2, MAP1LC3B, MAP3K8, MAP4, MAP7D1, MAPK14, MAPK3, MAPK7, MAPK8IP1, MAPK8IP2, MARS1, MATR3, MAZ, MB21D2, MCM10, MDM4, MEAK7,
MED15, MED29, MED6, MESD, MET, METTL17, MFGE8, MFSD2A, MICALL1, MIOS, MKS1, MMP13, MMP17, MOK, MPHOSPH10, MRPL22, MRPL49, MRPL50, MRTFA, MSL3, MSLN, MT-CO2, MT-CO3, MT1H, MTARC2,
MTDH, MTHFD1L, MUC1, MUC21, MUCL1, MVK, MYH4, MYL12B, MYO10, MYO5C, NCF2, NCLN, NCOA1, NCOR2, NDUFA13, NDUFAF7, NDUFB9, NDUFV3, NEDD9, NEK1, NENF, NIBAN1, NICN1, NIN, NIP7,
NOB1, NOC3L, NOL9, NONO, NOS2, NOTUM, NOXA1, NPAS1, NPIPB3, NR1I2, NR4A1, NR5A2, NRF1, NRG1, NRP1, NTRK1, NUB1, NUBPL, NUDT6, NUGGC, NUPR1, NUTM1, ODAM, ODR4, OGDH,
OGT, OSER1, OSGEP, OTUD4, OXA1L, OXSM, P3H4, PA2G4, PACSIN3, PARD3, PARP16, PARS2, PAX4, PCGF5, PCIF1, PCSK2, PCSK6, PCYOX1, PDCD11, PDIA3, PEPD, PEX1, PEX19, PFKFB3, PGAM1,
PGAM2, PGK1, PGR, PHF11, PHF19, PHF20, PI15, PIGT, PIH1D1, PKP4, PLAAT2, PLAAT3, PLK4, PLS3, PLXNB1, PMCH, PMPCA, POMGNT1, PON3, POTEE, POTEF, POU5F1B, PPA2, PPAT, PPIP5K1,
PPP1R8, PPP2CB, PPP2R3C, PPP2R5A, PPP2R5C, PPP4C, PRLR, PRMT5, PRPS2, PRPSAP1, PRRC2B, PRSS50, PSD3, PSMA6, PSMB5, PSMC1, PSMC4, PSMC5, PSMD3, PSMD5, PSMD6, PTBP1, PTK6, PTOV1, PTP4A1,
PTP4A2, PTPMT1, PTPN13, PTPN14, PTPRN, PXYLP1, PYGB, PYROXD1, QARS, RAB13, RABEP1, RABEP2, RAE1, RAN, RAP1B, RARB, RB1, RBBP6, RBCK1, RBM15, RBM25, RBM48, RBM5, RBPJ, RC3H2,
RER1, RETSAT, REV1, RFC1, RGS12, RHBDL2, RHEB, RHNO1, RHOA, RIC3, RIMBP2, RIOK2, RLIM, RMND1, RNF125, RNF128, RNF19A, RNF31, RNF43, RNF8, RNGTT, ROCK1, RPAP1, RPGRIP1L, RPL13,
RPL28, RPL29, RPL3, RPL7, RPL9, RPLP2, RPP30, RPS12, RPS15A, RPS16, RPS19, RPS20, RPS27, RPS27A, RPS29, RPS3, RPS6, RPS6KA2, RPS8, RRM1, RRM2, RTCB, RUVBL1, RXRB, RYR3,
S100A11, SAFB, SARNP, SART3, SCAF11, SCAP, SCARB2, SCYL2, SEC11A, SEL1L2, SEMA6B, SERPINB3, SESN2, SF3A3, SFXN4, SH2B1, SH3YL1, SIGMAR1, SIKE1, SINHCAF, SIRT5, SLA2, SLBP, SLC11A2, SLC12A8,
SLC22A9, SLC23A2, SLC25A29, SLC25A3, SLC25A38, SLC2A5, SLC38A2, SLC38A4, SLC38A5, SLC3A2, SLC46A3, SLC48A1, SLC66A1, SLC9A4, SLC9A6, SMAD1, SMAD2, SMARCC1, SMIM7, SMOX, SNCG, SNRPD2, SNX14, SOD2, SORBS2,
SP100, SPECC1L, SPEF2, SPHK2, SPNS1, SRGAP2, SRP14, SRPRB, SRSF1, SRSF11, SRXN1, ST13, STARD3, STC2, STEAP3, STIP1, STK11, STK11IP, STK3, STK4, STX4, SUCLA2, SUGT1, SULT1A1, SUMO1,
SUPT16H, SYBU, SYCP1, SYNCRIP, SYNE4, TAOK2, TARS1, TASP1, TBC1D8B, TBX3, TCF7L2, TERF2, TESC, TESK1, TEX10, TFAM, TFAP2B, TFAP2C, TFDP3, TFF1, TFR2, TGFB1, TGM2, THEMIS2, TIMP3,
TMEM135, TMEM139, TMEM161A, TMEM176A, TMEM184A, TMEM238, TMEM259, TMEM63B, TMTC4, TNFRSF14, TNKS2, TNRC18, TP53BP2, TP53I3, TP73, TPD52, TPD52L1, TPH1, TPI1, TPM1, TPM2, TPM3, TPP2, TPR, TPT1,
TPTE, TPX2, TRAF3IP3, TRAF4, TRIM24, TRIM45, TRIP10, TRMT10C, TRPC4AP, TSR1, TUBB3, TUBG1, TUFT1, TXN, TXNRD1, TYMS, UAP1, UBA3, UBA52, UBB, UBC, UBE2K, UBE2R2, UBE2S, UBE2T,
UBE2V1, UBE3A, UBE3B, UBR4, UMPS, URGCP, URI1, USH1C, USP15, USP47, USP48, USP7, UTP25, UTP6, VARS1, VCPIP1, VHL, VIM, VPS13C, VPS54, VWF, WBP1L, WDCP, WDR5, WDR77,
WDR82, WNK1, WRAP73, WWOX, WWP1, XPA, YIPF2, YKT6, YPEL3, YTHDF2, YWHAG, YWHAQ, ZBED8L, ZBTB14, ZBTB17, ZBTB35, ZBTB7A, ZC3H14, ZC4H2, ZCCHC3, ZDHHC7, ZFHX3, ZFR, ZFYVE26, ZG16,
ZKSCAN1, ZMYND8, ZNF132, ZNF133, ZNF134, ZNF135, ZNF136, ZNF138, ZNF140, ZNF141, ZNF142, ZNF143, ZNF154, ZNF155, ZNF202, ZNF211, ZNF322, ZNF324B, ZNF396, ZNF397, ZNF407, ZNF416, ZNF513, ZNF519, ZNF574,
ZNF608, ZNF621, ZNF664, ZNF692, ZNF770, ZNG1A, ZNHIT6, ZRSR2, ZSCAN21, ZSCAN32, ZW10

Identifier: BTO:0000415
Child terms with annotated genes: carcinoma cell (861)
